Organism: Homo sapiens
Source: miEAA, miRTarBase mature

microRNAs (36):
hsa-miR-6821-3p hsa-miR-515-3p hsa-miR-17-5p hsa-miR-186-3p hsa-miR-6739-5p hsa-miR-33b-3p hsa-miR-6843-3p hsa-miR-3659 hsa-miR-20b-5p hsa-miR-20a-5p hsa-miR-548ah-5p hsa-let-7a-5p hsa-miR-519e-3p hsa-miR-744-5p hsa-miR-4796-3p hsa-miR-93-5p hsa-miR-519d-3p hsa-miR-106b-5p hsa-miR-378a-5p hsa-miR-6848-3p hsa-miR-150-5p hsa-miR-526b-3p hsa-miR-4466 hsa-miR-3609 hsa-miR-675-5p
hsa-miR-6733-5p hsa-miR-1193 hsa-miR-3153 hsa-miR-6790-3p hsa-miR-106a-5p hsa-miR-4706 hsa-miR-4749-5p hsa-miR-640 hsa-miR-6778-3p hsa-miR-1976 hsa-miR-877-3p

microRNA set: F2R
